nuclear pore outer ring
Homo sapiens, miEAA, miRPathDB GO Cellular component mature

microRNAs (1):
- hsa-miR-652-3p
